# CALU6

Organism: Homo sapiens
Source: Harmonizome dataset CCLE Cell Line Gene CNV Profiles
Set type: cell line
Association: gene-cell line associations by copy number variation of gene across cell lines
Measurement: copy number variation by microarray

High copy number (554):
MBNL2 RAP2A OXGR1 LINC00359 SPRYD7 MIR3613 KCNRG TRIM13 UGGT2 RNF113B MIR3170 STK24 ABCC4 ST13P4 MIR16-1 MIR15A DLEU1 CLDN10-AS1 FGF14-AS2 FGF14-IT1 PCID2 VPS36 CKAP2 SUGT1 CNMD
MIR759 MRPS31P5 UTP14C ALG11 OLFM4 PCDH8 TMEM272 CCDC70 DHRS12 THSD1 WDFY2 MIR4703 ATP7B NEK3 NEK5 SPAG5-AS1 ALDOC RSKR SPAG5 SLC13A2 TPTE2P3 HS6ST3 NALF1 SOX21 FAM124A
SERPINE3 MIR5693 INTS6 IPO5 SLC15A1 DOCK9 DNAJC3 DZIP1 CLDN10 DLEU2 DAOA-AS1 DAOA LINC00343 RNASEH2B RNASEH2B-AS1 DLEU7-AS1 DLEU7 HNRNPA1L2 GUCY1B2 FOXN1 UNC119 PIGS FARP1 GPC6-AS2 GPC5-AS1
LINC00559 WDR35 KRT16P2 MIR622 FGF14 GPR183 GPR18 MIR19B1 MIR19A MIR18A MIR17HG MIR92A1 MIR17 MIR20A LINC00379 GPC5 NUTM2A-AS1 MIR5702 LINC00410 MIR4306 FKSG29 MIR623 UBAC2-AS1 UBAC2 FAM106C
ZNF112 ZNF235 USP32P1 CLYBL LOC646736 RHBDD1 CCDC144A COL4A4 MIR5703 IRS1 ATOH1 MFF AGFG1 SLC19A4P CCL20 SPHKAP TENM2 COL4A3 SLC19A3 MIR3656 TRAPPC4 RPS25 RPL23AP64 TM9SF2 GPR180
LOC150935 GPC6 MIR4269 MIR4786 PRR21 OR6B2 OR6B3 COPS9 OTOS ACKR3 DCT TGDS MTERF4 PPP1R7 MIR2467 PP14571 MIR149 MGC16025 LOC200772 GPC1 MIR4441 CAPN10 RNPEPL1 DUSP28 GPR35
ANKMY1 DAW1 DRC11 AQP12B SNED1 STK25 ASB1 SEPTIN2 IFT54 ANO7 TWIST2 FLJ43879 PASK HDLBP AQP12A MAB21L4 AGXT FAM90A1 FAM86FP CENATAC FARP2 LINC01107 FOXR1 RBM44 LRRFIP1
LGALS9 LOC728040 AFM COL6A3 MIR4440 RAMP1 TBCEL MLPH HES6 LOC643387 PER2 OR1G1 LOC151174 ILKAP KSR1 CAB39L SETDB2 MLNR EBPL CDADC1 KPNA3 RCBTB1 AFP ALB PRLH
RAB17 ESPNL COPS8 UBE2F PHF11 ARL11 LYRM9 NOS2 SCLY UBE2F-SCLY PPY2P FNDC3A KLHL30 OR1A2 OR1D5 WSB1 MIR4522 HDAC4 RASSF6 MIR1253 CTAGE10P NPIPA1 SORL1 ANXA2P3 OR1D2
KRT18P55 OR1A1 OR1E2 OR3A2 OR3A1 ASPA SPATA22 OR3A3 OR1E1 OR3A4P KIF1A HASPIN ITGAE TBC1D3P5 THAP4 RAP1GAP2 CYP2A7 PYY2 NLK CLUH PAFAH1B1 OR1D4 TRPV3 GRID2 BOK
GRIK4 METTL16 SGSM2 MNT CYB5D2 SC5D DERL2 C1QBP TSR1 SRR SNORD91B SNORD91A LOC339166 P2RX5 EMC6 P2RX5-TAX1BP3 TAX1BP3 IFT20 TMEM97 SHPK VTN MIR4723 SEBOX VMA12 ATP2A3
TECTA TRPV1 ALG10 WSCD1 P2RX1 ZZEF1 SLC2A4 LOC728392 MIS12 RPAIN NEURL4 EIF5A GPS2 ACAP1 YBX2 NUP88 FGD4 YARS2 CTNS POLDIP2 SARM1 TNFAIP1 ALOX15P1 MIR4520-2 C17orf100
MIR4520-1 SLC13A5 FBXO39 XAF1 NCBP3 H3-5 TXNDC17 ZNF594 MED31 SLC52A1 NLRP1 USP6 SCIMP LOC100130950 MIR324 ACADVL PHF23 DVL2 ELP5 CLDN7 GABARAP CTDNEP1 ZNF232 DNM1L ZFP3
PKP2 SYT10 CAMKK1 DTYMK ATG4B SLC46A1 KIAA0753 ALOX12P2 TEKT1 ANK3 RESF1 DPH1 OVCA2 MIR212 MIR132 CAMTA2 SPAG7 INCA1 ENO3 HIC1 KIF1C DLG4 ASGR1 RTN4RL1 DHX33
PIMREG AIPL1 PITPNM3 LOC284009 ETFBKMT AMN1 RABEP1 BICD1 SLC16A11 CLEC10A COMMD7 HS3ST3A1 ARRB2 GLTPD2 PSMB6 PLD2 MED11 CHRNE C17orf107 RNF167 SLC25A11 PFN1 GP1BA CDRT15P1 COX10-DT
ING5 DENND5B-AS1 UBE2G1 RANGRF SLC25A35 PELP1 CNTROB TRAPPC1 RNASEK SLC16A13 ALOX12 LOC100506713 BCL6B MIR497HG RNASEK-C17orf49 MIR195 MIR497 BACC1 LINC00324 ASGR2 AURKB VMO1 ZMYND15 CXCL16 MINK1
LOC149950 C20orf203 ALOX12B MIR4314 ALOX15B GUCY2D SMTNL2 SPDYE4 CCDC42 HES7 PFAS KCTD11 TMEM95 CTC1 VAMP2 PER1 KCNAB3 CHD3 LOC284023 SCARNA21 SNORA67 EIF4A1 SENP3-EIF4A1 SNORA48 SNORD10
SOX15 MPDU1 CD68 SENP3 TNFSF13 MIR3183 ABHD13 ALOXE3 MIR22 TLCD2 MIR22HG TIMM22 ATP1B2 SCARF1 RILP PRPF8 MYO1C NAA38 KDM6B CYB5D1 TMEM88 ARHGEF15 TM4SF5 BHLHA9 RNF222
RPL26 LOC100128288 KRABD2 TMEM107 MIR4521 BORCS6 SMG6 MYBBP1A GGT6 MFSD6L WRAP53 SAT2 FXR2 LINC00347 LIG4 LINC00381 SHBG SERPINF1 TNFSF12-TNFSF13 TNFSF12 RPL29P2 SERPINF2 WDR81 CTAGE11P PDE4D
SLC43A2 NLGN2 SPEM2 SPEM1 CRK SLC35G6 POLR2A STK17B CHRNB1 ZBTB4 MYH10 TRARG1 TMEM102 FGF11 NDEL1 SPNS2 PIK3R6 LINC01023 MGC12916 PLAGL2 TSPYL3 LINC00941 CDRT15 SYT15 PLSCR3
TMEM256-PLSCR3 FER POFUT1 IPO8 CAPRIN2 DENND5B TMEM256 FLJ13224 SINHCAF TNK1 REEP3 GPRIN2 ADPRM SCO1 TMEM220 MAGOH2P NOL4L EFNB3 PDXDC1 PIRT TMEM238L MZT1 YWHAE PARG PARGP1
CTNNA3 PIK3R5 DOC2B ABR ALOX15 ASXL1 HS3ST3B1 SPNS3 COX10 KIF3B DHRS7C MYH4 MYH1 MYH3 CFAP52 MYH2 SMYD4 CNTN4-AS2 NTN1 BORA DNAH2 DIS3 TBC1D4 PITPNA-AS1 PITPNA
MRM3 GEMIN4 TLCD3A DBIL5P

Low copy number (154):
EMCN, ZNF479, BTC, CIZ1, SAMSN1-AS1, NRIP1, HSPA13, LOC388813, ABCC13, RBM11, SLC44A5, MIR99A, MIRLET7C, MIR125B2, MIR99AHG, USP25, KCNS3, ANKRD20A11P, SAMSN1, C1orf94, MIR3156-3, LOC728323, KATNBL1, NEIL3, LIPI,
COL25A1, POTED, LOC285847, FKBP5, COL4A1, MYLK4, ATP10A, LINC02880, ARL17B, USP18, TBX15, COL18A1, FAT2, SMARCB1, ANKFY1, POM121L8P, GGT3P, XDH, TRAPPC9, ZNF692, ZNF672, MIR3124, SH3BP5L, TP53TG3D, LOC340357,
ANKRD40, NSF, LUC7L3, TMEM92, SAMD14, PDK2, DLX3, DLX4, ZNF281, H1-9P, COL1A1, SGCA, PPP1R9B, DDX59, SLC35B1, FAM117A, TAC4, FLJ45513, KAT7, RSAD1, CHAD, ACSF2, MYCBPAP, EPN3, CACNA1G-AS1,
SPATA20, MRPL27, LRRC59, EME1, ZBED6, ADORA1, CYB5R1, BTG2-DT, BTG2, LINC00260, SNORA77, LAX1, ASCL5, CHI3L1, RABIF, CHIT1, ADIPOR1, TMEM183A, KLHL12, ZC3H11A, FMOD, OPTC, PRELP, CCNQP1, CFHR2,
KIF14, PCAT6, MGAT4EP, LINC00628, MIR181A1, MIR181B1, ABCC3, TOB1, TOB1-AS1, WFIKKN2, XYLT2, ZBTB41, ASPM, KIF21B, MYOG, SNRPE, ATP2B4, CACNA1S, INAVA, LOC148709, GPR25, TMEM9, C1orf53, LHX9, LOC284080,
CAMSAP2, HOXB7, LINC00862, KDM5B, IGFN1, PKP1, MDM4, SOX13, LINC00303, PTPRC, GOLT1A, ETNK2, KISS1, REN, F13B, ATP6V1G3, ITGA3, LAD1, HOXB6, HOXB-AS3, HOXB8, MYBPH, PTPN7, GPR37L1, ARL8A,
PHLDA3, TNNT2, PTPRVP, UBE2T
